Disease: familial hyperinsulinemic hypoglycemia 1
Species: Mus musculus
Database: Rat Genome Database disease ontology annotations
Description: A hyperinsulinemic hypoglycemia characterized by autosomal recessive inheritance of hyperinsulinemic hypoglycemia that is resistant to diazoxide treatment that has material basis in mutation in the ABCC8 gene on chromosome 11p15.
Identifier: DOID:0070219
Synonyms: CONGENITAL ISOLATED HYPERINSULINISM; HHF1; HYPERINSULINEMIC HYPOGLYCEMIA DUE TO FOCAL ADENOMATOUS HYPERPLASIA; HYPERINSULINISM, CONGENITAL; HYPERINSULINISM, FAMILIAL, WITH PANCREATIC NESIDIOBLASTOSIS
Parent terms: is a autosomal dominant disease; is a autosomal recessive disease; is a hyperinsulinemic hypoglycemia
Evidence codes: IAGP association of genotype and phenotype; ISO sequence orthology

Genes annotated directly (2):
- Hadh (hydroxyacyl-Coenzyme A dehydrogenase): ISO from ClinVar PMID:25741868
- Abcc8 (ATP-binding cassette, sub-family C member 8): IAGP from MouseDO; ISO from OMIM; ISO from ClinVar PMID:10204114
